Relations of Homo sapiens PRKCI in MSigDB transcription factor motif sets, through Pathway Commons

PRKCI has its expression controlled by FOXO3; FOXO4; GATA1; MAZ; SP1; TEAD1; VDR.